BL1026 (INTS7)
Homo sapiens, Harmonizome dataset NURSA Protein Complexes

Set type: protein complex
Association: protein-protein complex associations by identification of protein in complex recovered using IP-MS
Measurement: protein complex by immuno-precipitation followed by mass spectrometry

Genes (82):
TUBB2A, TUBB3, HSPA1B, MYL6B, RPS4X, INTS1, DDX3X, EXOSC6, PRDX1, TUBB4B, MAD1L1, SET, RPS18, HSPA8, RPL23AP5, DCD, ERCC4, DSP, PCBP2, HNRNPM, SNRPE, UBA52, INTS5, RFC4, H2AZ2,
SF3B2, KIF23, RIF1, EEF1A2, LCN1, TXN, DDX17, EIF4A2, TFCP2, LMNA, TARDBP, RPS13, TOP2A, LYZ, SNRPD3, SLX4, RUVBL2, HSPA6, MKI67, INTS6, PPIA, SF3B3, H2BC6, TUBB, ZEB2,
ERCC1, INTS7, RUVBL1, RPLP0, RPS19, TBL1XR1, CC2D1A, RPS3, RPS25, MAD2L1, ACTB, DSG1, PPP1CB, RPLP2, STK4, INTS12, INTS2, HSPA5, TUBA1A, RPL7, SLX4IP, PHGDH, CSTA, GTF2I, VIM,
MTMR3, RPL30, TUBA3C, RPL11, EEF1A1, RPS14, PPP2CB
